GO term: nuclear androgen receptor binding
Species: Mus musculus
Database: Gene Ontology annotations
Description: Binding to a nuclear androgen receptor.
Identifier: GO:0050681
Synonyms: AR binding
Parent terms: is a nuclear receptor binding
Aspect: molecular function
Evidence codes: IBA biological aspect of ancestor; IEA electronic annotation; IPI physical interaction; ISO sequence orthology; ISS sequence or structural similarity

Genes annotated directly (8):
- Daxx (Fas death domain-associated protein): enables, ISS; IBA; ISO
- Nsd1 (nuclear receptor-binding SET-domain protein 1): enables, ISS; ISO
- Prpf6 (pre-mRNA splicing factor 6): enables, ISO PMID:16414017
- Prmt2 (protein arginine N-methyltransferase 2): enables, ISS; ISO
- Kdm4c (lysine (K)-specific demethylase 4C): enables, IPI with Ar PMID:17277772; IEA; ISO
- Ddx5 (DEAD box helicase 5): enables, ISS; ISO
- Pias2 (protein inhibitor of activated STAT 2): enables, ISO; ISO PMID:9920921
- Tcf21 (transcription factor 21): enables, IPI with Ar PMID:15919722

Genes annotated directly: enables, IEA; ISO (11):
- Smarca4 (SWI/SNF related, matrix associated, actin dependent regulator of chromatin, subfamily a, member 4)
- Kdm3a (lysine (K)-specific demethylase 3A)
- Kdm5d (lysine demethylase 5D)
- Ep300 (E1A binding protein p300)
- Tmf1 (TATA element modulatory factor 1)
- Arid5a (AT-rich interaction domain 5A)
- Tgfb1i1 (transforming growth factor beta 1 induced transcript 1)
- Calr (calreticulin)
- Park7 (Parkinson disease (autosomal recessive, early onset) 7)
- Foxh1 (forkhead box H1)
- Wipi1 (WD repeat domain, phosphoinositide interacting 1)

Genes annotated directly: enables, ISS; IEA; ISO (6):
- Kdm1a (lysine (K)-specific demethylase 1A)
- Pkn1 (protein kinase N1)
- Prkcb (protein kinase C, beta)
- Rnf14 (ring finger protein 14)
- Rnf6 (ring finger protein (C3H2C3 type) 6)
- Zbtb7a (zinc finger and BTB domain containing 7a)

Genes annotated directly: enables, ISO (7):
- Rnf4 (ring finger protein 4)
- Foxp1 (forkhead box P1)
- Ncoa3 (nuclear receptor coactivator 3)
- Foxp2 (forkhead box P2)
- Trim68 (tripartite motif-containing 68)
- Ar (androgen receptor)
- Snw1 (SNW domain containing 1)
